# PMC10363146-41598 2023 38681 MOESM1 ESM.pdf-457-RIPK1 RIPK1

Organism: Homo sapiens
Source: Enrichr library Rummagene kinases
Set type: gene sets mined from supplementary tables of open-access papers
Resource: https://rummagene.com/

Genes (26):
TNFRSF1A DLC1 FPR1 ICAM1 PLAUR FCGR3B CXCL3 FGF10 SERTAD3 CXCL2 WTAP ZBED4 TRIM40 SLC25A32 LIPN HBEGF CXCL1 TFRC SOX7 FCGR3A ITPKC NFKBIA LMTK1 CH25H MEX3D
PIP5K1A

Study: PMC10363146
